Organism: Xenopus tropicalis
Source: Gene Ontology annotations
Aspect: biological process
Evidence codes: IBA biological aspect of ancestor; IEA electronic annotation; ISS sequence or structural similarity

Genes annotated directly (3):
- cdk10 (cyclin-dependent kinase 10): acts upstream of or within, IEA
- ints13 (integrator complex subunit 13): acts upstream of or within, ISS | involved in, IBA
- cdkn1a (cyclin-dependent kinase inhibitor 1A): acts upstream of or within, IEA

Genes annotated directly: involved in, IBA (15):
afap1l2 cdc26 cdk5rap3 cks1b cyld dlgap5 foxm1 herc1 LOC100489307 mapkbp1 pim1 pim3 rcc1 rpgr ywhae

Further genes annotated to more specific terms (116):
- abraxas1 (abraxas 1, BRCA1 A complex subunit)
- anapc11 (anaphase promoting complex subunit 11)
- anapc15 (anaphase promoting complex subunit 15)
- anapc4 (anaphase promoting complex subunit 4)
- anapc5 (anaphase promoting complex subunit 5)
- anapc7 (anaphase promoting complex subunit 7)
- ankib1 (ankyrin repeat and IBR domain containing 1)
- aurkb (aurora kinase B)
- aven (apoptosis, caspase activation inhibitor)
- babam1 (BRISC and BRCA1 A complex member 1)
- babam2 (BRISC and BRCA1 A complex member 2)
- bora (bora, aurora kinase A activator)
- brca1 (breast cancer 1)
- brcc3 (BRCA1/BRCA2-containing complex subunit 3)
- brinp1 (bone morphogenetic protein/retinoic acid inducible neural-specific 1)
- brinp2 (BMP/retinoic acid inducible neural specific 2)
- brinp3 (bone morphogenetic protein/retinoic acid inducible neural-specific 3)
- btc (betacellulin)
- bub1 (BUB1 mitotic checkpoint serine/threonine kinase)
- bub1b (BUB1B, mitotic checkpoint serine/threonine kinase)
- bub3 (BUB3 mitotic checkpoint protein)
- ccdc57 (coiled-coil domain containing 57)
- ccnd1 (cyclin D1)
- ccndx (cyclin Dx)
- ccne1 (cyclin E1)
- ccne2 (cyclin E2)
- cdc14a
- cdc14b
- cdc16
- cdc23
- cdc25a
- cdc25b
- cdc25c
- cdc6
- cdc7
- cdca2
- cdk1 (cyclin-dependent kinase 1)
- cdk2ap2 (cyclin-dependent kinase 2 associated protein 2)
- cdk5rap2 (CDK5 regulatory subunit associated protein 2)
- cdkn1b (cyclin-dependent kinase inhibitor 1B (p27, Kip1))
- cdkn2b (cyclin-dependent kinase inhibitor 2B)
- cdkn2c (cyclin-dependent kinase inhibitor 2C)
- cdknx (cyclin-dependent kinase inhibitor xic1)
- cenpe (centromere protein E)
- cenpf (centromere protein F)
- chek2 (checkpoint kinase 2)
- chfr (checkpoint with forkhead and ring finger domains, E3 ubiquitin protein ligase)
- clspn (claspin)
- cul3 (cullin 3)
- cul9 (cullin 9)
- donson (downstream neighbor of SON)
- dtl (denticleless E3 ubiquitin protein ligase homolog)
- eme1 (essential meiotic structure-specific endonuclease 1)
- eme2 (essential meiotic structure-specific endonuclease subunit 2)
- fancd2 (FA complementation group D2)
- fbxo31 (F-box protein 31)
- fbxo43 (F-box protein 43)
- fbxo5 (F-box protein 5)
- gpr132 (G protein-coupled receptor 132)
- haspin (histone H3 associated protein kinase)
- hus1 (HUS1 checkpoint clamp component)
- igf2 (insulin like growth factor 2)
- igf3 (insulin-like growth factor 3)
- kank2 (KN motif and ankyrin repeat domains 2)
- klhl22 (kelch like family member 22)
- kntc1 (kinetochore associated 1)
- lcmt1 (leucine carboxyl methyltransferase 1)
- LOC100488442 (ankyrin repeat domain-containing protein 63)
- mad1l1 (mitotic arrest deficient 1 like 1)
- mad2l1 (mitotic arrest deficient 2 like 1)
- mad2l1bp (MAD2L1 binding protein)
- mdm2 (MDM2 proto-oncogene)
- mdm4 (MDM4, p53 regulator)
- miip (migration and invasion inhibitory protein)
- mki67 (marker of proliferation Ki-67)
- mre11 (MRE11 homolog, double strand break repair nuclease)
- mtbp (MDM2 binding protein)
- mus81 (MUS81 structure-specific endonuclease subunit)
- myo16 (myosin XVI)
- nabp2 (nucleic acid binding protein 2)
- nbn (nibrin)
- ndc80 (NDC80 kinetochore complex component)
- nek6 (NIMA-related kinase 6)
- nme6 (NME/NM23 nucleoside diphosphate kinase 6)
- orc1 (origin recognition complex subunit 1)
- pkmyt1 (protein kinase, membrane associated tyrosine/threonine 1)
- plk1 (polo like kinase 1)
- plk3 (polo-like kinase 3)
- plk5 (polo like kinase 5 (inactive))
- psme1 (proteasome activator subunit 1)
- psme2 (proteasome activator subunit 2)
- psme3 (proteasome activator subunit 3)
- rad17 (RAD17 checkpoint clamp loader component)
- rad9a (RAD9 checkpoint clamp component A)
- rad9b (RAD9 checkpoint clamp component B)
- rb1 (retinoblastoma 1)
- rbl1 (retinoblastoma-like 1)
- rbl2 (retinoblastoma-like 2)
- ripply2 (ripply transcriptional repressor 2)
- spdl1 (spindle apparatus coiled-coil protein 1)
- stk35l (serine/threonine kinase 35 like)
- tex14 (testis expressed 14, intercellular bridge forming factor)
- tgfa (transforming growth factor alpha)
- ticrr (TOPBP1-interacting checkpoint and replication regulator)
- topbp1 (DNA topoisomerase II binding protein 1)
- ttk (TTK protein kinase)
- uimc1 (ubiquitin interaction motif containing 1)
- wac (WW domain containing adaptor with coiled-coil)
- wee1 (WEE1 G2 checkpoint kinase)
- XB5832479
- zfp36l2 (ZFP36 ring finger protein-like 2)
- zfyve19 (zinc finger FYVE domain containing 19)
- znf207 (zinc finger protein 207)
- znf830 (zinc finger protein 830)
- zw10 (zw10 kinetochore protein)
- zwilch (zwilch kinetochore protein)

GO term: regulation of mitotic cell cycle
Any process that modulates the rate or extent of progress through the mitotic cell cycle.
Identifier: GO:0007346
Synonyms: mitotic cell cycle modulation; mitotic cell cycle regulation; modulation of mitotic cell cycle progression; regulation of mitotic cell cycle progression; regulation of progression through mitotic cell cycle
Parent terms: is a regulation of cell cycle
Regulates: regulates mitotic cell cycle
Child terms with annotated genes: regulation of mitotic nuclear division (34); regulation of mitotic cell cycle, embryonic (1); negative regulation of mitotic cell cycle (69); positive regulation of mitotic cell cycle (20); regulation of mitotic cell cycle phase transition (90); regulation of mitotic spindle checkpoint (4)
